GO term: Ino80 complex
Species: Mus musculus
Database: Gene Ontology annotations
Description: A multisubunit protein complex that contains the Ino80p ATPase; exhibits chromatin remodeling activity.
Identifier: GO:0031011
Synonyms: INO80 chromatin remodeling complex
Parent terms: is a INO80-type complex; part of nuclear chromosome
Aspect: cellular component
Evidence codes: IBA biological aspect of ancestor; IEA electronic annotation; ISO sequence orthology; ISS sequence or structural similarity

Genes annotated directly (4):
- Actr5 (ARP5 actin-related protein 5): part of, IBA; ISO
- Gon4l (gon-4 like): colocalizes with, ISO
- Nfrkb (nuclear factor related to kappa B binding protein): colocalizes with, IEA; ISO | part of, IEA; ISO
- Uchl5 (ubiquitin carboxyl-terminal esterase L5): colocalizes with, ISS; ISO | part of, IEA; ISO

Genes annotated directly: part of, IBA; IEA; ISO (4):
- Ruvbl2 (RuvB-like AAA ATPase 2)
- Tfpt (TCF3 (E2A) fusion partner)
- Actr8 (ARP8 actin-related protein 8)
- Ruvbl1 (RuvB-like AAA ATPase 1)

Genes annotated directly: part of, IEA; ISO (4):
- Ino80d (INO80 complex subunit D)
- Mcrs1 (microspherule protein 1)
- Actl6a (actin-like 6A)
- Yy1 (YY1 transcription factor)

Genes annotated directly: part of, IEA; IBA; ISO (4):
- Ino80c (INO80 complex subunit C)
- Ino80e (INO80 complex subunit E)
- Ino80b (INO80 complex subunit B)
- Ino80 (INO80 complex subunit)
